PBX1 (PBX homeobox 1)
Homo sapiens, ChIP-Atlas target genes

Method: ChIP-seq peaks within 1 kb of the transcription start site, averaged over public experiments; at most 1,000 genes are listed

Genes ranked by mean peak score (1000):
HIBADH, ZSWIM3, ACOT8, CYTH2, FLAD1, FBH1, ANKRD16, SESN1, AK2, TMEM160, HBP1, DCAF7, MAF1, ERCC2, PKNOX1, RBM27, MRTFA, ZNF564, LRCH4, FBXO24, RAB5B, CENPA, ZSCAN32, ZNF174, KDM4B,
NLK, CTTNBP2NL, H2AZ2, ZSWIM4, GATAD2A, ABHD2, CEP131, ACAP2, TMEM60, PHTF2, UGP2, ATG9A, ANKZF1, ZNF687, EIF4A1, RHPN1, DNM2, JUP, RFX1, OSBPL2, SCAI, MRPL37, CYB5R5, CHD6, ACTR2,
ELMO2, TRAFD1, SPATC1L, SFXN5, DCTN4, KIF1B, PPIA, TDRKH, AKTIP, ERI3, DIAPH3, TRAF2, SP2, RAB3A, CDR2, ZNF691, ORC2, PANK2, RPLP0, CIC, ZMYM5, NUMB, PABPN1, ZSWIM1, NFATC2IP,
PGAP2, SLC26A2, RAB11B, NFE2L1, HGH1, GPR108, MED30, BCL2L1, ZMYM2, MEAK7, IER5L, RPUSD3, FRYL, SPRYD3, EVI5L, SPAG7, KMT5A, MLLT1, PRRC2B, PRC1, ATP5F1B, SARNP, ORMDL2, NF2, ATP6AP1,
BPGM, RALGPS1, TOM1L2, DRC3, CANX, RNF34, SP3, XPO1, UVRAG, FKBP5, DCAF4, IFT27, TCERG1, TEPSIN, NDUFAF8, PDE6D, COPS7B, HDGFL2, WBP1, JPT1, RGS9BP, ANKRD27, CCDC137, CEBPG, IP6K1,
ATF7-NPFF, ATF7, PODNL1, DCAF15, FAM222B, ZNF654, CGGBP1, HNRNPC, SHKBP1, SAP30L, DNAJB5, ALKBH7, MTMR12, ZNF724, PWWP2A, KAT6B, MACO1, STX5, GLCE, RFX2, CYB5A, PLIN3, SLC25A25, NAIF1, FMNL3,
ZNF555, CHCHD2, CHLSN, KCTD9, CDCA2, ENSA, RPL36AL, MGAT2, SPC24, OGDH, STPG1, NIPAL3, HYCC1, TBC1D10B, MYL11, SMARCA2, GTPBP1, GOLPH3L, FYN, AKAP8, RRBP1, PRADC1, CCT7, PNKD, AAMP,
FHIT, PLEKHH2, SPSB3, DCUN1D4, BAZ1B, CCDC61, ZRANB3, R3HDM1, EIF2AK3, HNRNPR, RUVBL1, CHD8, FRMD5, SRP19, HRAS, LMAN2, SLC41A1, ADRM1, DAPK3, SP1, ACTR1A, STT3A, ZNF211, HESX1, APPL1,
CREBRF, HLTF, PER2, PNN, OPA3, YJU2, TMEM45A, SEPHS2, LMTK2, DPP3, ANP32A, HSPA2, ITFG2, MIEF2, PCNX3, SSBP2, SLC25A42, TAF7, TSACC, CCT3, AFG2B, GATM, MRPL34, ABHD8, ARHGEF9,
ISOC2, DUSP10, PDXP, DNAJC14, GDI2, CCNL2, OSBP, RSBN1L, G3BP1, YIF1A, HAPSTR1, GLRX5, PEF1, SLC25A28, VPS35, ZC3H6, CHAF1A, ROGDI, RUMY3, BUB3, STIP1, TOP2B, EHBP1, MYH9, CREB3L3,
KHSRP, GTPBP6, CDH15, NR3C2, TCF3, SRGAP2, RUMY1, TANGO2, ARVCF, TMCC2, KMT5C, ANKHD1-EIF4EBP3, ANKHD1, MROH1, SLC25A19, CNNM2, KAT7, TPCN1, DRC10, CBLB, NUFIP2, MRPL28, MAP3K3, MXD4, MARCHF2,
LAPTM4A, ZNF443, INIP, MEGF9, ANKRD54, NR2C2, ANP32E, KANK3, PROSER3, HSPB6, SRGAP2B, RUMY4, TXNDC16, GPR137C, RAB40B, RPN2, MROH8, COPG2, HSPA5, ANAPC15, ALKBH5, PRDM7, GLCCI1, GATAD2B, NCOA2,
NXT1, ZFYVE21, XRCC3, MPZL1, ZNF281, TTBK2, RAB5C, EIF5, RPL18A, SFXN3, PDZD7, PPFIBP1, SELENOI, ADGRF3, GALNT18, CBX8, TSPAN15, MPHOSPH8, INPP5B, PAF1, RAB40C, TNRC6B, ZNF776, TNIP1, ETV5,
TOP2A, PMS1, ORMDL1, SELENOO, MAML1, SLC39A3, SCAMP2, ABCA7, PRDM11, MSANTD4, ZNF669, HNRNPAB, SLFN5, DAZAP2, TECR, DNAJB1, BBX, PDP2, XAB2, ME2, CNOT3, C22orf39, ZNF436, KDM6A, RAB8A,
MATCAP1, FAM111B, MTOR, SLC4A7, SLC39A1, OSBPL3, ELF2, SIPA1L2, DNAJC27, BCAS3, MARCHF3, COQ8B, SFPQ, LIN37, HNRNPL, TRAPPC11, RWDD4, TMEM53, ARMH1, ZBTB18, BBS10, SLC46A3, CHPF2, PRPF40A, ARL6IP6,
TP53BP1, TUBB4B, PPM1K, AP2A1, ENO1, YPEL2, ITSN1, CRYZL1, MYH10, MAFA, FOXN3, ZDHHC13, PRMT1, PDIA6, ZNF367, LUC7L2, ZBED5, PGK1, ZNF799, ZNF44, GOLIM4, ZNF195, RPS11, LIX1L, RUVBL2,
GYS1, CREB3L4, KANSL1, HIP1, MCM7, AP4M1, TOM1, PC, PCF11, SSR4, IDH3G, YBX1, ZNF774, MAPK8IP3, BNIP3L, RTRAF, MEX3C, MCM3, RBM4, PPP3CA, TIAM1, LOC150051, STAT3, ZNF17, DPY19L3,
C19orf48P, HMGCS1, CAND1, ARL4A, PHF20, NXPE3, PER3, PRKACA, EFNB2, HACL1, BTD, GRPEL1, ZNF823, EEA1, STK11, PLCL1, PLAG1, CHCHD7, UPRT, MLH1, EPM2AIP1, BICRA, CREB3L2, TRAF7, BRPF3,
WBP11, C12orf60, RGMB, ZNF430, ZNF563, POLR3A, KIAA0513, ZNF143, SNX32, CCDC102A, PGD, LINC02210-CRHR1, FAAP24, CEP89, ZNF718, USP16, AGPAT1, IVNS1ABP, UBTD1, MMS19, INTS3, MTRFR, FAM161A, ZNF92, GBF1,
TDP1, EFCAB11, NUP62, IL4I1, ATF5, STX7, FANCF, TMEM161A, ZNF101, OTUD5, ELAVL1, FAM174C, OTUB2, LAMTOR4, NBR1, RRAGC, WFS1, PBX1, SMAD2, AZIN1, INCENP, HNRNPA1, CBX5, BBS12, GNAZ,
RAPGEF2, RSPH4A, ZDHHC24, ACTN3, PPP2R5E, HTT, ZBTB3, TRIM35, PTK2B, TRIM32, ASTN2, RBMX, FKBP8, MPRIP, AMD1, ZNF440, ING1, ACYP1, HDAC4, ARL5C, E4F1, ZCCHC14, EPB41, LMBR1L, SORT1,
ACTR1B, TOMM40L, PSKH1, ASPH, RTN4, NUBP1, TRIM9, KLF5, DDX19B, AARS1, KCTD7, ERAP1, GNA12, RMI1, HNRNPK, FICD, MDC1, ZNF726, RNF5, TRIM45, RUNX3, ZNF700, RHOB, PPM1B, TMTC4,
DNAL4, JPT2, MCU, ZBTB7A, HNRNPA0, TCP1, MRPL18, EIF1, AKAP13, PPP1R7, PASK, JARID2, DHCR7, RTTN, PMF1-BGLAP, PMF1, TMEM9, TEN1, ACOX1, ZNF200, C3orf18, CDC25A, GLIS1, TESK2, SRGAP2C,
RUMY2, VAMP1, NRXN2, EPHA7, COX6B1, PPP2R5A, CAMTA1, FOXK2, TMEM170A, PLCG1, AMER1, SWSAP1, ZNF66, INTS4, TMEM218, SUN2, ZNF775, COQ7, NSMCE1, ZNF77, TLE1, ZNF491, ZNF91, SMDT1, GTF2A2,
MED7, ZNF709, ZNF14, ZNF493, PRKD2, BAIAP2, STARD3NL, CIT, EPHB3, COPS3, DDX39A, WDR81, H2AJ, FAM117A, TTLL5, ERG28, CTPS1, KBTBD3, AASDHPPT, UBP1, GFPT1, WBP1L, ABCB8, PXMP4, AP5Z1,
DMWD, TSEN54, CASKIN2, RNF20, DDX49, COPE, USP20, C9orf78, STARD7, RNF13, MAST4, ZNF670, ZNF138, GBA1, FBXO8, CEP44, SSBP3, DROSHA, C5orf22, LSM4, ZBTB20, ATP7B, ALG11, ZSCAN20, CDK5R2,
ARL17B, ARL17A, DYNLRB1, ARAF, KCNAB2, ELAC2, USF3, PLCXD1, ZDHHC9, MBOAT2, HEXIM2, CEP152, PPP6R3, GET4, RHBDD1, ZNRF2, INPP5A, ZNF441, KANSL2, IL6ST, ATP5F1E, IRS2, ZNF100, HERC3, OTX1,
PAIP2B, NGDN, RAB39A, ARHGAP19, PDPK1, MZF1, VIPR1, ID2, LTN1, HNRNPLL, ZDHHC5, SUFU, SETD5, ZNF875, FZD4, DDX11, GUK1, GPR137, BAD, SLF2, PAFAH1B2, OXSR1, NEMP1, CRLF3, MTHFD2,
MEA1, KLHDC3, KIAA0232, ANO10, ARRDC3, TSPAN4, POLR2L, ZNF763, ZNF626, PACSIN2, MAN1A1, MAPK9, CCNG1, MEF2D, NRL, DCAF11, ENTPD7, SNRNP25, POLR3K, HEY1, HINFP, RFX3, MON1B, MAP2K3, DYRK1A,
LCORL, EIF2B3, LRP10, ATP6V0E2, SP4, PCYOX1L, JAKMIP1, TLE4, RFWD3, ZNF442, RPUSD1, CHTF18, SNX25, HPCAL4, HS3ST3B1, NCK1, LCMT1, ZNF417, NISCH, FOXO1, GNL3L, SHPK, CTNS, GRK6, SUGP2,
ARMC6, LENG1, HEMK2, PCLAF, MIIP, PPFIA3, C19orf73, VBP1, IVD, SLC15A4, RBM15, MIGA2, PTPN13, ZNF492, ZNF93, BAMBI, MECP2, ASF1B, MIA3, TYW1, SBDS, KCTD2, ATP5PD, KDM4A, KLHL25,
WASF3, TYW1B, CDK16, RNF139, RBX1, HSPA1B, RPS6KA5, DGLUCY, CD320, ZNF253, ZNF714, LETM2, HDAC11, TSPAN31, AKAP5, POLRMT, UBE2S, CCDC91, F11R, SUZ12, SAMD4B, NMT1, DCAKD, SUOX, ZBTB7B,
ZNF552, STARD5, PCDH10, ZNF595, FAM76A, ATP6AP2, COX8A, ZNF141, SIN3A, MTFR1, CNTRL, CSE1L, CDV3, FKBP3, DEPP1, ZNF627, ZNF680, LLGL1, ZBTB8B, UBE2C, DTX4, ZNF107, TMX2, MED19, EIF2B2,
PRPF8, SPPL3, HMGN1, EIF4EBP3, ZNF414, CHST2, RNF6, PSMB10, SLC35B1, COPZ1, ERV3-1-ZNF117, ERV3-1, OTULINL, FMN1, RCOR1, ZBTB25, ZBTB1, LOC114841035, FKBP2, ATP1A3, PNPLA8, TRNP1, DNAI3, PFN4, FAM228B,
ESR2, STIL, TPRG1L, ZNF429, HMG20B, ACTN1, PAX9, MYH14, NDUFA12, CYP2R1, ZNF486, BAHCC1, GALNT2, POLD2, TMEM91, B9D2, MBIP, SPRY1, YARS1, S100PBP, TBC1D10A, PJA2, ZNF682, SKA2, PRR11,
TMEM230, PADI2, GNA11, SAMTOR, ONECUT2, MED25, RMI2, NONO, IL21R, ZNF878, SPTBN4, BLVRB, RPS6KB2, COPS7A, ERICH1, ZNF737, RABGGTA, DLL4, DLGAP5, ZNF85, NACA, NFIA, ARHGEF10, ZSCAN18, ZNF789,
RBP5, CLSTN3, PRKCSH, ODAD3, NAXD, MAP3K9, FAM76B, CEP57, GID4, ATPAF2, RANGRF, TMBIM6, AGRN, PCYT1A, PPP2R1A, SNCB, EIF4E1B, MSTO1, MSMO1, PRR13, TNRC18, ZNF69, FSIP1, ENTPD4, TRIOBP,
YPEL5, HYKK, RELCH, PIGN, ING3, SOCS5, CHD2, CERS6, GLS, HAUS7, USP14, C9orf85, ABHD17B, PARP2, WHAMM, WDR89, SGSM1, OS9, HMGN3, ZNF136, HOOK1, FUT8, MAMSTR, CDKN1B, ASPM,
CHCHD3, PCP4L1, LPXN, PTBP1, SAXO6, TM2D2, ADAM9, RNF4, ERCC1, CENPM, ZNF788P, FASN, TBC1D12, VCP, CEACAM21, EPHA4, IBA57, DENND2C, ENPP5, MOSPD3, ORAI3, SH2D3C, ZNF738, AMOT, CFAP20,
CD63, PLS3, CNOT6L, CS, MTHFD1, ZNF418, PITX2, ZNF124, GFM1, VEZT, FGD6, LYPLAL1, PDE4DIP, UPF2, YJU2B, ZFP91, USP22, HSPBP1, TENT5B, ZNF273, KREMEN1, GAS2L3, SRSF4, CNDP2, GPR158
